# Erythropoiesis

Organism: Homo sapiens
Source: miEAA, MNDR precursor

microRNAs (413):
hsa-mir-365a, hsa-mir-450b, hsa-mir-429, hsa-mir-675, hsa-mir-552, hsa-mir-488, hsa-mir-663a, hsa-mir-3163, hsa-mir-302f, hsa-mir-611, hsa-mir-133b, hsa-mir-451a, hsa-mir-718, hsa-mir-519c, hsa-mir-139, hsa-mir-767, hsa-mir-196b, hsa-mir-501, hsa-mir-582, hsa-mir-544a, hsa-mir-642a, hsa-mir-598, hsa-mir-142, hsa-mir-520f, hsa-mir-615,
hsa-mir-1224, hsa-mir-572, hsa-mir-185, hsa-mir-338, hsa-mir-342, hsa-mir-378e, hsa-mir-627, hsa-mir-18b, hsa-mir-378c, hsa-mir-372, hsa-mir-130a, hsa-mir-363, hsa-mir-625, hsa-mir-596, hsa-mir-193a, hsa-mir-214, hsa-mir-98, hsa-mir-345, hsa-mir-616, hsa-mir-511, hsa-mir-592, hsa-mir-302a, hsa-mir-548b, hsa-mir-766, hsa-mir-491,
hsa-mir-518e, hsa-mir-132, hsa-mir-1234, hsa-mir-96, hsa-mir-1207, hsa-mir-339, hsa-mir-374b, hsa-mir-629, hsa-mir-3148, hsa-mir-1245b, hsa-mir-642b, hsa-mir-99b, hsa-mir-99a, hsa-mir-215, hsa-mir-2861, hsa-mir-632, hsa-mir-1266, hsa-mir-122, hsa-mir-513c, hsa-mir-200b, hsa-mir-378h, hsa-mir-378a, hsa-mir-638, hsa-mir-30d, hsa-mir-16-1,
hsa-mir-526b, hsa-mir-331, hsa-mir-326, hsa-mir-633, hsa-mir-27a, hsa-mir-519e, hsa-mir-1181, hsa-mir-200c, hsa-mir-130b, hsa-mir-10a, hsa-mir-1323, hsa-mir-544b, hsa-mir-19a, hsa-mir-17, hsa-mir-646, hsa-mir-30b, hsa-mir-151b, hsa-mir-95, hsa-mir-1180, hsa-mir-455, hsa-mir-662, hsa-mir-490, hsa-mir-323a, hsa-mir-497, hsa-mir-668,
hsa-mir-362, hsa-mir-506, hsa-mir-520b, hsa-mir-608, hsa-mir-661, hsa-mir-421, hsa-mir-1305, hsa-mir-603, hsa-mir-1469, hsa-mir-508, hsa-mir-523, hsa-mir-708, hsa-mir-299, hsa-mir-20a, hsa-mir-190b, hsa-mir-503, hsa-mir-499a, hsa-mir-23a, hsa-mir-423, hsa-mir-147a, hsa-mir-382, hsa-mir-376b, hsa-mir-648, hsa-mir-454, hsa-mir-302d,
hsa-mir-29a, hsa-mir-296, hsa-mir-298, hsa-mir-612, hsa-mir-1296, hsa-mir-126, hsa-mir-378i, hsa-mir-191, hsa-mir-483, hsa-mir-654, hsa-mir-204, hsa-mir-599, hsa-mir-211, hsa-mir-146a, hsa-mir-539, hsa-let-7b, hsa-mir-628, hsa-mir-1249, hsa-mir-448, hsa-mir-325, hsa-mir-1227, hsa-mir-769, hsa-mir-320a, hsa-mir-378g, hsa-mir-3151,
hsa-mir-1231, hsa-mir-652, hsa-mir-199b, hsa-mir-383, hsa-mir-422a, hsa-mir-10b, hsa-mir-1183, hsa-mir-205, hsa-mir-630, hsa-mir-595, hsa-mir-181c, hsa-mir-27b, hsa-mir-655, hsa-let-7c, hsa-mir-210, hsa-mir-571, hsa-mir-659, hsa-mir-504, hsa-mir-449a, hsa-mir-660, hsa-mir-21, hsa-mir-657, hsa-mir-524, hsa-let-7e, hsa-mir-942,
hsa-mir-2355, hsa-mir-505, hsa-mir-885, hsa-mir-532, hsa-mir-411, hsa-mir-758, hsa-mir-371a, hsa-mir-297, hsa-mir-567, hsa-mir-217, hsa-mir-650, hsa-mir-378b, hsa-mir-494, hsa-mir-1297, hsa-mir-575, hsa-mir-136, hsa-mir-621, hsa-mir-1303, hsa-mir-135b, hsa-mir-1286, hsa-mir-600, hsa-mir-212, hsa-mir-182, hsa-mir-1236, hsa-mir-378f,
hsa-mir-224, hsa-mir-29c, hsa-mir-92b, hsa-mir-3186, hsa-mir-663b, hsa-mir-520h, hsa-mir-302b, hsa-mir-200a, hsa-mir-221, hsa-mir-938, hsa-mir-384, hsa-mir-323b, hsa-mir-1228, hsa-mir-223, hsa-mir-148b, hsa-mir-134, hsa-mir-489, hsa-mir-127, hsa-mir-425, hsa-mir-510, hsa-mir-449b, hsa-mir-25, hsa-mir-561, hsa-mir-4257, hsa-mir-933,
hsa-mir-1247, hsa-mir-617, hsa-mir-502, hsa-mir-374a, hsa-mir-154, hsa-mir-493, hsa-mir-222, hsa-mir-484, hsa-mir-33b, hsa-mir-15b, hsa-mir-935, hsa-mir-181d, hsa-mir-32, hsa-let-7i, hsa-mir-591, hsa-mir-873, hsa-mir-183, hsa-mir-300, hsa-mir-1287, hsa-mir-711, hsa-mir-622, hsa-mir-328, hsa-mir-1275, hsa-mir-640, hsa-mir-433,
hsa-mir-619, hsa-mir-150, hsa-mir-369, hsa-mir-520d, hsa-mir-507, hsa-mir-346, hsa-mir-361, hsa-mir-487b, hsa-mir-1271, hsa-mir-107, hsa-mir-495, hsa-mir-373, hsa-let-7g, hsa-mir-143, hsa-mir-152, hsa-mir-610, hsa-mir-424, hsa-mir-192, hsa-mir-381, hsa-let-7d, hsa-mir-147b, hsa-mir-216b, hsa-mir-432, hsa-mir-195, hsa-mir-545,
hsa-mir-1322, hsa-mir-500b, hsa-mir-187, hsa-mir-149, hsa-mir-605, hsa-mir-593, hsa-mir-33a, hsa-mir-590, hsa-mir-106a, hsa-mir-202, hsa-mir-410, hsa-mir-583, hsa-mir-574, hsa-mir-320e, hsa-mir-208b, hsa-mir-1229, hsa-mir-517a, hsa-mir-522, hsa-mir-874, hsa-mir-198, hsa-mir-569, hsa-mir-15a, hsa-mir-1471, hsa-mir-324, hsa-mir-601,
hsa-mir-1290, hsa-mir-1202, hsa-mir-520a, hsa-mir-216a, hsa-mir-1915, hsa-mir-146b, hsa-mir-513b, hsa-mir-375, hsa-mir-93, hsa-mir-144, hsa-mir-335, hsa-mir-301b, hsa-mir-30e, hsa-mir-492, hsa-mir-1179, hsa-mir-337, hsa-mir-340, hsa-mir-519b, hsa-mir-658, hsa-mir-518f, hsa-mir-34c, hsa-mir-570, hsa-mir-30a, hsa-mir-197, hsa-mir-2110,
hsa-mir-636, hsa-mir-498, hsa-mir-624, hsa-mir-922, hsa-mir-365b, hsa-mir-330, hsa-mir-188, hsa-mir-409, hsa-mir-584, hsa-mir-377, hsa-mir-431, hsa-mir-744, hsa-mir-4306, hsa-mir-614, hsa-mir-141, hsa-mir-23b, hsa-mir-151a, hsa-mir-527, hsa-mir-376c, hsa-mir-370, hsa-mir-22, hsa-mir-1260a, hsa-mir-34b, hsa-mir-451b, hsa-mir-525,
hsa-mir-1258, hsa-mir-551a, hsa-mir-564, hsa-mir-520c, hsa-mir-517c, hsa-mir-1256, hsa-mir-765, hsa-mir-635, hsa-mir-452, hsa-mir-3940, hsa-mir-26b, hsa-mir-1299, hsa-mir-1245a, hsa-mir-379, hsa-mir-542, hsa-mir-28, hsa-mir-1827, hsa-mir-100, hsa-mir-499b, hsa-mir-193b, hsa-mir-302c, hsa-mir-520g, hsa-mir-485, hsa-mir-518c, hsa-mir-3196,
hsa-mir-367, hsa-mir-148a, hsa-mir-602, hsa-mir-589, hsa-mir-557, hsa-mir-647, hsa-mir-18a, hsa-mir-760, hsa-mir-548c, hsa-mir-1301, hsa-mir-520e, hsa-mir-1293, hsa-mir-34a, hsa-mir-301a, hsa-mir-1246, hsa-mir-519d, hsa-mir-518b, hsa-mir-208a, hsa-mir-302e, hsa-mir-1909, hsa-mir-637, hsa-mir-145, hsa-mir-1273c, hsa-mir-641, hsa-mir-106b,
hsa-mir-500a, hsa-mir-140, hsa-mir-671, hsa-mir-125a, hsa-mir-20b, hsa-mir-31, hsa-mir-155, hsa-mir-190a, hsa-mir-487a, hsa-mir-186, hsa-mir-449c, hsa-mir-577, hsa-mir-944
